abnormal lymph node size
Mus musculus, Mouse Genome Informatics, Mammalian Phenotype annotations of single-gene genotypes

deviation from the normal lymph node size

Identifier: MP:0000701
Parent terms: is a abnormal lymph organ size; is a abnormal lymph node morphology
Child terms with annotated genes: enlarged lymph nodes (478); small lymph nodes (66)
Further genes annotated only to more specific terms: 534

Genes whose perturbation gives this phenotype (1):
- Mgl2 (macrophage galactose N-acetyl-galactosamine specific lectin 2): Mgl2<tm1.1(HBEGF/EGFP)Aiwsk>/Mgl2<+> PMID:24076051
